GO term: metanephric mesenchymal cell proliferation involved in metanephros development
Species: Homo sapiens
Database: Gene Ontology annotations
Description: The multiplication or reproduction of cells, resulting in the expansion of a metanephric mesenchymal cell population.
Identifier: GO:0072136
Parent terms: is a kidney mesenchymal cell proliferation; is a cell proliferation involved in metanephros development; part of metanephric mesenchyme development
Aspect: biological process
Evidence codes: IEA electronic annotation; ISS sequence or structural similarity

Genes annotated directly (3):
- BMP7 (bone morphogenetic protein 7): involved in, IEA
- SHH (sonic hedgehog signaling molecule): involved in, ISS; IEA
- STAT1 (signal transducer and activator of transcription 1): involved in, ISS
